# heparan

Organism: Homo sapiens
Source: Harmonizome dataset GeneRIF Biological Term Annotations
Set type: biological term
Association: gene-biological term associations from literature-supported statements describing functions of genes
Measurement: association by literature curation

Genes (110):
- ACYP2 (acylphosphatase 2)
- ADAM12 (ADAM metallopeptidase domain 12)
- ADAM17 (ADAM metallopeptidase domain 17)
- AGER (advanced glycosylation end-product specific receptor)
- AGRN (agrin)
- APOA5 (apolipoprotein A5)
- APOE (apolipoprotein E)
- APP (amyloid beta precursor protein)
- ARTN (artemin)
- B4GALT7 (beta-1,4-galactosyltransferase 7)
- CCL2 (C-C motif chemokine ligand 2)
- CCN2 (cellular communication network factor 2)
- CD44 (CD44 molecule (IN blood group))
- CFH (complement factor H)
- CFP (complement factor properdin)
- CHGA (chromogranin A)
- CLEC3A (C-type lectin domain family 3 member A)
- COL18A1 (collagen type XVIII alpha 1 chain)
- CTSK (cathepsin K)
- CXCL12 (C-X-C motif chemokine ligand 12)
- CXCL14 (C-X-C motif chemokine ligand 14)
- CXCL8 (C-X-C motif chemokine ligand 8)
- DMBT1 (deleted in malignant brain tumors 1)
- DPP4 (dipeptidyl peptidase 4)
- EFEMP1 (EGF-like fibulin extracellular matrix protein 1)
- EFEMP2 (EGF-like fibulin extracellular matrix protein 2)
- ELN (elastin)
- ENPP2 (ectonucleotide pyrophosphatase/phosphodiesterase 2)
- ERBB4 (erb-b2 receptor tyrosine kinase 4)
- EVA1C (eva-1 homolog C)
- EXT1 (exostosin glycosyltransferase 1)
- EXT2 (exostosin glycosyltransferase 2)
- EXT3 (exostoses (multiple) 3)
- F10 (coagulation factor X)
- FBLN5 (fibulin 5)
- FBN1 (fibrillin 1)
- FBN2 (fibrillin 2)
- FGF1 (fibroblast growth factor 1)
- FGF18 (fibroblast growth factor 18)
- FGF19 (fibroblast growth factor 19)
- FGF2 (fibroblast growth factor 2)
- FGFR1 (fibroblast growth factor receptor 1)
- FGFR2 (fibroblast growth factor receptor 2)
- FGFRL1 (fibroblast growth factor receptor like 1)
- GDNF (glial cell derived neurotrophic factor)
- GFRA1 (GDNF family receptor alpha 1)
- GNA11 (G protein subunit alpha 11)
- GPC1 (glypican 1)
- GPC3 (glypican 3)
- GZMB (granzyme B)
- HMGB1 (high mobility group box 1)
- HPSE (heparanase)
- HPSE2 (heparanase 2 (inactive))
- HRG (histidine rich glycoprotein)
- HS3ST1 (heparan sulfate-glucosamine 3-sulfotransferase 1)
- HS3ST3B1 (heparan sulfate-glucosamine 3-sulfotransferase 3B1)
- HS3ST5 (heparan sulfate-glucosamine 3-sulfotransferase 5)
- HSPG2 (heparan sulfate proteoglycan 2)
- IL2 (interleukin 2)
- ITGA5 (integrin subunit alpha 5)
- ITGA6 (integrin subunit alpha 6)
- ITGAM (integrin subunit alpha M)
- ITGB1 (integrin subunit beta 1)
- ITGB2 (integrin subunit beta 2)
- KL (klotho)
- KLB (klotho beta)
- KNG1 (kininogen 1)
- LACRT (lacritin)
- LAMA3 (laminin subunit alpha 3)
- LIPC (lipase C, hepatic type)
- LIPG (lipase G, endothelial type)
- LTBP1 (latent transforming growth factor beta binding protein 1)
- LTBP2 (latent transforming growth factor beta binding protein 2)
- MMP2 (matrix metallopeptidase 2)
- MMP9 (matrix metallopeptidase 9)
- MUC1 (mucin 1, cell surface associated)
- NCR1 (natural cytotoxicity triggering receptor 1)
- NCR3 (natural cytotoxicity triggering receptor 3)
- NDST1 (N-deacetylase and N-sulfotransferase 1)
- PCSK6 (proprotein convertase subtilisin/kexin type 6)
- PDGFB (platelet derived growth factor subunit B)
- PDGFRA (platelet derived growth factor receptor alpha)
- PECAM1 (platelet and endothelial cell adhesion molecule 1)
- PF4 (platelet factor 4)
- PF4V1 (platelet factor 4 variant 1)
- PLA2G2A (phospholipase A2 group IIA)
- PPIB (peptidylprolyl isomerase B)
- PTK2 (protein tyrosine kinase 2)
- RAPGEF3 (Rap guanine nucleotide exchange factor 3)
- RNASE3 (ribonuclease A family member 3)
- RPSA (ribosomal protein SA)
- SAA1 (serum amyloid A1)
- SDC1 (syndecan 1)
- SDC2 (syndecan 2)
- SDC3 (syndecan 3)
- SDC4 (syndecan 4)
- SELL (selectin L)
- SGSH (N-sulfoglucosamine sulfohydrolase)
- SLC35D2 (solute carrier family 35 member D2)
- SLIT2 (slit guidance ligand 2)
- SULF1 (sulfatase 1)
- SULF2 (sulfatase 2)
- TGM2 (transglutaminase 2)
- THBS1 (thrombospondin 1)
- TNF (tumor necrosis factor)
- TNFRSF11B (TNF receptor superfamily member 11b)
- TNFSF13 (TNF superfamily member 13)
- TTR (transthyretin)
- VEGFA (vascular endothelial growth factor A)
- VIM (vimentin)
